# PD230789

Organism: Homo sapiens
Source: Probes & Drugs

Targets (10):
- ALDH1A1 (aldehyde dehydrogenase 1 family member A1): biochemical pActivity 4.4
- FFP: biochemical pActivity 4.55
- HPGD (15-hydroxyprostaglandin dehydrogenase): biochemical pActivity 4.85
- KDM4E (lysine demethylase 4E): biochemical pActivity 4.45
- MAPT (microtubule associated protein tau): biochemical pActivity 4.65
- NPC1 (NPC intracellular cholesterol transporter 1): biochemical pActivity 5.4
- NPSR1 (neuropeptide S receptor 1): biochemical pActivity 5.3
- RAB9A (RAB9A, member RAS oncogene family): biochemical pActivity 5.65
- RORC (RAR related orphan receptor C): biochemical pActivity 6.15
- SMN1 (survival of motor neuron 1, telomeric): biochemical pActivity 4.95
